Organism: Homo sapiens
Source: Harmonizome dataset Biocarta Pathways
Set type: pathway
Association: protein-pathway associations from curated pathways
Measurement: association by literature curation

Genes (19):
- CANX (calnexin)
- CUL1 (cullin 1)
- EDEM1 (ER degradation enhancing alpha-mannosidase like protein 1)
- FBXO2 (F-box protein 2)
- GANAB (glucosidase II alpha subunit)
- MAN1A1 (mannosidase alpha class 1A member 1)
- MAN1A2 (mannosidase alpha class 1A member 2)
- MAN1B1 (mannosidase alpha class 1B member 1)
- MAN1C1 (mannosidase alpha class 1C member 1)
- MAN2A2 (mannosidase alpha class 2A member 2)
- MAN2B1 (mannosidase alpha class 2B member 1)
- MAN2C1 (mannosidase alpha class 2C member 1)
- MOGS (mannosyl-oligosaccharide glucosidase)
- RBX1 (ring-box 1)
- SAE1 (SUMO1 activating enzyme subunit 1)
- SEC61A1 (SEC61 translocon subunit alpha 1)
- SKP1 (S-phase kinase associated protein 1)
- UBE2I (ubiquitin conjugating enzyme E2 I)
- UGGT1 (UDP-glucose glycoprotein glucosyltransferase 1)

Gene list: er associated degradation (erad) pathway
